Curated Gene Ontology annotations of one organism
Evidence codes: ISS sequence or structural similarity

endoplasmic reticulum membrane (cellular component, GO:0005789)
- CYP17A1 (Steroid 17-alpha-hydroxylase/17,20 lyase): located in, ISS

mitochondrial inner membrane (cellular component, GO:0005743)
- CYP11B1 (Cytochrome P450 11B1, mitochondrial): located in, ISS

adenylate cyclase-modulating G protein-coupled receptor signaling pathway (biological process, GO:0007188)
- Q7JGJ7 (Prostaglandin E2 receptor EP4 subtype): involved in, ISS

hormone biosynthetic process (biological process, GO:0042446)
- CYP17A1: involved in, ISS

necroptotic signaling pathway (biological process, GO:0097527)
- TNF (Tumor necrosis factor): involved in, ISS

negative regulation of eosinophil extravasation (biological process, GO:2000420)
- Q7JGJ7: involved in, ISS

negative regulation of inflammatory response (biological process, GO:0050728)
- Q7JGJ7: involved in, ISS

negative regulation of integrin activation (biological process, GO:0033624)
- Q7JGJ7: involved in, ISS

positive regulation of apoptotic process (biological process, GO:0043065)
- TNF: involved in, ISS

progesterone metabolic process (biological process, GO:0042448)
- CYP17A1: involved in, ISS

steroid metabolic process (biological process, GO:0008202)
- CYP17A1: involved in, ISS

vascular endothelial growth factor production (biological process, GO:0010573)
- TNF: involved in, ISS

heme binding (molecular function, GO:0020037)
- CYP17A1: enables, ISS

prostaglandin E receptor activity (molecular function, GO:0004957)
- Q7JGJ7: enables, ISS

steroid 17-alpha-monooxygenase activity (molecular function, GO:0004508)
- CYP17A1: enables, ISS

Organism: Papio ursinus
